Organism: Schizosaccharomyces pombe
Source: PomBase single-locus phenotype annotations

Genes whose perturbation gives this phenotype (2):
- atg22 (vacuolar amino acid transmembrane transporter Atg22): atg22delta (deletion, Substance quantification) PMID:21307582
- vma1 (V-type ATPase V1 domain-containing subunit A): vma1delta (deletion, Substance quantification) PMID:19734666

Phenotype: normal vacuolar methionine level
A cell phenotype observed in the vegetative growth phase of the life cycle in which the amount of L-methionine measured in the vacuole is normal (i.e. indistinguishable from wild type).
Identifier: FYPO:0001629
Synonyms: normal level of methionine in vacuole; normal vacuolar L-methionine level; normal vacuolar methionine level during vegetative growth
Parent terms: is a normal level of substance in vacuole; is a normal cellular methionine level
